Compound: DMPX
Species: Homo sapiens
Database: Probes & Drugs

Targets (5):
- ADORA1 (adenosine A1 receptor): biochemical pActivity 4.66
- ADORA2A (adenosine A2a receptor): biochemical pActivity 5.14
- ADORA2B (adenosine A2b receptor): biochemical pActivity 5.38; cellular pActivity 5.38
- BLM (BLM RecQ like helicase): biochemical pActivity 4.8
- GLA (galactosidase alpha): biochemical pActivity 4.6
